GO term: transcription initiation at RNA polymerase I promoter
Species: Arabidopsis thaliana
Database: Gene Ontology annotations
Description: A transcription initiation process that takes place at a RNA polymerase I gene promoter. Ribosomal RNAs (rRNA) genes are transcribed by RNA polymerase I.
Identifier: GO:0006361
Synonyms: transcription initiation from Pol I promoter; transcription initiation from RNA polymerase I promoter
Parent terms: is a DNA-templated transcription initiation; part of transcription by RNA polymerase I
Child terms with annotated genes: RNA polymerase I preinitiation complex assembly (4)
Aspect: biological process
Evidence codes: IBA biological aspect of ancestor; IEA electronic annotation

Genes annotated directly (3):
- AT1G30590 (RNA polymerase I specific transcription initiation factor RRN3 protein): involved in, IEA; IBA
- AT2G34750 (RNA polymerase I specific transcription initiation factor RRN3 protein): involved in, IEA
- AT2G39240 (RNA polymerase I specific transcription initiation factor RRN3 protein): involved in, IEA

Further genes annotated to more specific terms (4):
- AT1G42615 (TATA box-binding protein associated factor RNA polymerase I subunit B)
- AT3G13940 (DNA binding / DNA-directed RNA polymerase)
- AT3G18310 (TATA box-binding protein associated factor RNA polymerase I subunit C)
- MEE12 (maternal effect embryo arrest 12)
